Organism: Homo sapiens
Source: ChEA3 tissue library, innate immunity
Content: genes co-expressed with the factor in samples of this tissue

Co-expressed genes (300):
ARL2, RNF181, RBM42, REX1BD, NDUFS8, CHMP6, RPS19BP1, HCFC1R1, JOSD2, DUSP23, B3GAT3, AURKAIP1, RABAC1, CIB1, SCAND1, SSNA1, CCDC106, TPGS1, MICOS13, COPE, ZNF428, NDUFS7, ARL6IP4, AGPAT2, FIS1,
NICOL1, BAD, LAMTOR1, TRAPPC5, IFI27L2, NDUFB2, NDUFA11, COMMD7, FUOM, TMUB1, BRMS1, MRPL41, POLD4, ELOB, CCDC107, POLE4, C19orf25, PMVK, JTB, ANTKMT, TYROBP, NDUFB11, POLR2L, LAMTOR2, AP2S1,
HSD17B10, ATP5F1D, EDF1, SSR4, TRAPPC1, LMAN2, ADCK5, FAAP20, COX6B1, NDUFA8, BLOC1S1, BBLN, DNAJC17, TEN1, SMIM29, TFPT, ASPSCR1, UROD, ATP5PO, H2AJ, GMFG, NDUFB7, FBXL15, POLR2J, UBL5,
CCDC137, PPIB, CISD3, GSTP1, GUK1, CFAP410, MRPL20, MRPL28, AUP1, CDPF1, HAGH, NME3, C11orf98, WDR83OS, SNRNP35, MZT2B, COX8A, PRADC1, AIF1, TMEM219, TIMM13, ALKBH7, TUSC2, A1BG, CYBA,
YIF1B, CCDC124, STX8, PPP4C, ECI1, PHPT1, SLC61A1, DGCR6L, TMED9, DHRS4L2, MRPL53, PSMD13, ARF5, PSMG3, RPL36AL, SERF2, PGP, SURF1, NDUFA13, COMMD5, VAMP8, LAMTOR4, MBD3, SLC39A3, OTUB1,
NDUFA2, CHCHD1, KRTCAP2, COX4I1, SHARPIN, MYDGF, HSPBP1, SDHAF1, ANAPC15, DNPH1, CLTB, ZNF524, RENBP, NUDT14, HINT2, ZDHHC12, STUB1, CTD-2192J16.22, ILKAP, PIGQ, COX14, OAZ1, ZDHHC24, RFXANK, NDUFAB1,
COMMD4, DPM3, PGLS, UQCRQ, SF3B5, STARD3, C19orf53, WASH3P, NDUFB10, GPAA1, URM1, WASH6P, MRPL40, PEX16, CD2BP2, SLX1A, UQCR11, ANAPC11, TRMU, LGALS1, TMEM160, ROMO1, NDUFS3, CIAO2B, MICOS10,
NSMCE1, SIL1, VPS28, SNF8, PPP1CA, ERGIC3, SDF2, NUDT1, TRAPPC2L, FASTK, EIF3K, MRPL23, RPS6KB2, SPAG7, UQCC3, NUDT22, ATP5IF1, GADD45GIP1, RALY, LAGE3, FDX2, MRPL27, LSM4, SDF2L1, LRMDA,
RPLP2, MRPL54, ATOX1, SCNM1, EVA1B, DHRS4, COA3, NDUFV1, ZFAND2B, DCXR, MYL5, CCDC12, IGFLR1, NEDD8, EEF1D, NAA10, VKORC1, GSS, CHMP4A, DPP7, RPUSD1, CUTA, SAC3D1, ITPA, RILP,
MSRB2, DHRSX, NDUFC2, ATP6V1F, POLR2E, NOSIP, FKBP2, S100A4, ECHS1, LYPLA2, BABAM1, GEMIN7, NAA38, ZFYVE19, PQBP1, MRPL12, RAB34, FLYWCH2, APRT, SLC66A2, TMEM141, MRPS15, SLX9, NDUFS6, NT5C,
RFNG, YIF1A, ALDH16A1, SDHAF2, ISOC2, PSMB3, FXYD5, TNFSF12-TNFSF13, ATP5ME, MRPL51, CHMP2A, MGMT, DNAJC30, S100A6, TMEM175, IAH1, TOMM6, AP003419.11, B4GALT7, UFC1, BCL7C, BRK1, TWF2, KRT10, CHCHD10,
CHCHD5, TMEM147, ARL16, PSMD4, MRPL43, DDT, BOLA2, EXOSC4, BAX, MCAT, KXD1, BLVRB, DDRGK1, HOMER3, SIRT6, BUD31, HCST, TMEM256, DECR2, COMMD9, TECR, DAD1, EIF3G, COMTD1, RNASEK

Transcription factor: PIN1 (peptidylprolyl cis/trans isomerase, NIMA-interacting 1)
